Organism: Homo sapiens
Source: Enrichr library CCLE Proteomics 2020
Set type: proteins with high abundance in a cell line or tissue by mass spectrometry
Resource: https://portals.broadinstitute.org/ccle

Genes (762):
AAAS, ABHD17B, ABRACL, ACBD7, ACD, ADA, ADAMTS3, ADAT2, ADI1, ADO, ADPRS, ADRM1, AEBP1, AGFG1, AGGF1, AIMP1, AIP, AKAP8L, AKIRIN2, AKNA, ALDOC, ALKBH3, ALKBH5, ALYREF, ANAPC16,
ANKRA2, APRT, ARHGAP15, ARHGEF6, ARK2N, ARMC6, ARMC7, ARPP19, ARPP21, ASB13, ASB6, ASF1A, ASGR2, ASRGL1, ASXL1, ATF5, ATP2A1, ATP6V1G1, ATXN2, ATXN2L, AVEN, BABAM1, BACH2, BANK1, BCL11A,
BCL11B, BCL7A, BLOC1S5, BOLA1, BOLA2, BOP, BORA, BORCS6, BORCS8, BRD7, BRD9, BRPF1, BSN, BTF3, BUD13, C12orf43, C12orf57, C1orf122, C1orf159, C1orf50, C1orf52, C2orf68, C4A, C5orf22, C8orf33,
C9orf40, C9orf78, CA8, CAMK4, CAPZA1, CARHSP1, CARMIL2, CASC3, CASP2, CASP7, CBFA2T2, CBFB, CCDC117, CCDC174, CCDC25, CCDC28B, CCDC86, CCDC91, CCDC97, CCSAP, CCSER2, CD38, CDKN1B, CDKN1C, CDKN2C,
CDKN2D, CDPF1, CDV3, CENPV, CEP85, CFAP100, CGGBP1, CHAC1, CHAC2, CHCHD7, CHD1, CHMP4A, CHMP4B, CHMP5, CHST12, CHUK, CHURC1, CIAO2B, CIAPIN1, CINP, CKM, CLCA4, CLEC16A, COL9A3, COMMD3,
COMMD6, COPS5, COPS8, COX19, CPAP, CRADD, CREBZF, CRKL, CRLF3, CRTC1, CRTC3, CTSE, CWC15, CWC27, CZIB, DBN1, DBNL, DCAF7, DCTN2, DCTN6, DDA1, DDI2, DENR, DFFA, DGKA,
DGKE, DHFR2, DHPS, DIAPH1, DLGAP4, DNAAF2, DNAH5, DNAH9, DNAJA2, DNAJB1, DNAJC17, DNAJC24, DNAJC9, DOCK2, DOHH, DOK2, DPH2, DR1, DRAP1, DTNBP1, DTWD2, DUT, DVL2, DYNC1I2, DYNC1LI1,
DYNLRB1, E2F3, E2F4, EDARADD, EDC3, EEF1D, EFL1, EIF1AD, EIF3F, EIF3G, EIF3I, EIF3J, EIF4B, EIF4EBP2, EIF6, EIPR1, ELMO1, ELOB, ELOC, ENKD1, ENO1, ENO2, ENO3, ENOX1, EPHA3,
EPHX2, EPOP, ERI3, ERICH5, ESD, ESS2, ETS1, EXOSC6, F9, FABP5, FAM117A, FAM117B, FAM133B, FAM161A, FAM193B, FAM241B, FAM53C, FCHSD2, FER, FIP1L1, FLJ22184, FLNB, FLYWCH2, FNBP1, FOXJ2,
FOXJ3, FOXK2, FRY, FUBP1, FUOM, FYB1, G3BP1, GABPB1, GABPB2, GAS2, GAS7, GATAD2B, GEMIN7, GINS2, GINS3, GIT2, GLRX, GLRX3, GMFB, GMFG, GNB5, GNG2, GNG7, GON7, GPALPP1,
GPANK1, GPATCH2, GPATCH2L, GPKOW, GPSM3, GRAP, GRAP2, GRB2, GREM1, GRIPAP1, GRWD1, GSTM4, GTF2E2, GTF3A, GTPBP3, GTSE1, GUK1, HABP2, HAGH, HAUS1, HBA1, HCFC1, HDAC4, HDGFL3, HEMK2,
HEPHL1, HEXIM2, HGH1, HIF1AN, HINT1, HMG20A, HMGN1, HMGN5, HNRNPA0, HNRNPD, HNRNPDL, HNRNPH3, HNRNPK, HNRNPUL1, HOXC4, HPF1, ID3, IDH3G, IGDCC4, IGFBP1, IGFBP2, IKBKG, IKZF2, ING5, INO80E,
IQCN, IRF2BP1, IRGQ, ITM2A, JAM2, JMJD7, JPT1, KAT6B, KCTD1, KHDC4, KHDRBS1, KHDRBS3, KIAA1143, KIZ, KLC4, KLF12, KLK7, KNSTRN, LAGE3, LCK, LCP2, LEF1, LENG1, LGALS9C, LGALSL,
LHPP, LIN37, LIX1L, LNX2, LRRC20, LRRC47, LSM3, LSM4, LSM5, LSM6, LSM7, LTO1, LYSMD1, LYSMD2, LZIC, MANF, MAP1A, MAP3K2, MAP4, MAP6, MAPK6, MAPKAP1, MAPKAPK3, MAPT, MASP2,
MAT2B, MBD2, MDP1, MED10, MED11, MED19, MED26, MED28, MED29, MED30, MED8, METTL26, MIF, MIIP, MIS18A, MKRN3, MLLT11, MLST8, MND1, MOCS1, MOCS2, MPEG1, MPLKIP, MPP1, MRGBP,
MRTFB, MSL1, MSTO1, MVB12A, MVB12B, MYB, MYG1, MYH1, MYL4, MYL6B, MYOM2, MZT2A, NAA38, NAA80, NAAA, NCK1, NCKAP5L, NCR3LG1, NDN, NDRG3, NDUFB3, NECAP2, NEDD8-MDP1, NEK2, NEK7,
NEO1, NFATC2, NFATC3, NFKBIB, NFX1, NFYA, NISCH, NIT1, NOAZFP, NOLC1, NOPCHAP1, NPRL3, NQO2, NR2C2AP, NR3C2, NRBF2, NSFL1C, NSL1, NSUN6, NTAN1, NTAQ1, NUBP2, NUCB2, NUDCD2, NUDT1,
NUDT5, NUDT8, OBI1, OGFOD2, OGN, OTUD6B, OXSR1, PABIR1, PACSIN1, PAFAH1B3, PAK2, PAK3, PAPPA2, PAX9, PAXX, PCBP2, PCBP3, PCGF1, PCNA, PCNP, PCOLCE2, PDCD2, PDCD2L, PDRG1, PDXP,
PELI2, PEX5, PFAS, PFDN1, PFDN2, PFDN4, PFDN5, PFDN6, PFN1, PGK1, PGP, PHAX, PHGDH, PHRF1, PI16, PIF1, PIN4, PJA2, PLAGL2, PLEKHF2, PLPBP, PMF1, PMF1-BGLAP, PNPO, POLA2,
POLB, POLD2, POLR2C, POLR2I, POLR2M, POMP, PPA1, PPID, PPIE, PPIH, PPIL1, PPM1A, PPP1R11, PPP1R14B, PPP1R1A, PPP1R26, PPP1R35, PPP1R8, PPP2R2B, PPP6R1, PQBP1, PRKAB1, PRKRIP1, PRPF4, PRRT3,
PSMB6, PSMB7, PSMB9, PSMC3IP, PSMD4, PSME3IP1, PSMF1, PTER, PTPN18, PTPN7, PTPRC, QRICH1, R3HDM1, R3HDM2, RAB11FIP4, RANGRF, RASGRP2, RBBP4, RBCK1, RBM12, RBM23, RBM42, RBM8A, RBMXL3, RC3H1,
RCAN1, RCC1, RCHY1, REEP2, RFX7, RHOG, RING1, RINL, RNASEH2A, RNASEH2B, RNASEH2C, RNF114, RNF126, RNF130, RNF146, RNF169, RNF181, RNF25, RNF41, RNH1, RNPS1, RP9, RPA2, RPA3, RPL23,
RPL30, RPS12, RPS5, RPUSD2, RRP15, RSAD1, RTF2, RTN4RL2, RUNX1, RUNX1T1, RYBP, SAAL1, SAP18, SATB1, SCLY, SCNM1, SCRN2, SDE2, SDR16C5, SELL, SENP8, SEPHS1, SEPHS2, SERBP1, SERGEF,
SERPINI1, SETD7, SF1, SF3B2, SH3GL2, SH3RF3, SHARPIN, SHF, SHFL, SIKE1, SIT1, SIVA1, SKA1, SKA3, SKIC8, SLAIN1, SLBP, SMARCC1, SMN1, SMUG1, SNAPIN, SNX22, SORBS3, SP1, SP4,
SRA1, SRM, SRP19, SRR, SRSF1, SSBP2, SSNA1, SSU72, ST13, STAM, STIP1, STK25, STMN2, STRAP, SUB1, SUPT4H1, SURF2, SYDE1, SYNJ1, TAB1, TACC3, TADA1, TADA3, TAF10, TAF6L,
TAF7, TAF8, TAF9, TAL1, TATDN3, TBCA, TBCB, TBCEL, TCEAL3, TCEAL5, TCEANC2, TCF12, TCF7L2, TDRD1, TEF, TFF3, TFPT, THAP1, THAP12, THAP4, THOC3, THUMPD2, THYN1, TIMCC, TIPRL,
TMED8, TMEM102, TNIP1, TNRC6C, TOMM20, TOX, TOX4, TP53INP2, TPD52, TPT1, TRAF3IP3, TRAF6, TREX1, TRIAP1, TRIB3, TRIT1, TRMT11, TRNAU1AP, TROAP, TSEN34, TSR3, TSSC4, TTC1, TTC33, TTC4,
TTC5, TTC9C, TXNDC17, TXNL4B, UBA52, UBAP1, UBAP2L, UBE2F, UBE2G1, UBE2R2, UBE2V2, UBFD1, UBL7, UBN1, UBQLN1, UBQLN2, UBR2, UBR7, UBXN1, UBXN2B, UBXN7, UCHL3, UFC1, ULK3, UNC119,
UNC119B, UPF3B, URI1, USF1, USP20, USP4, UTP14C, VEZF1, VGLL4, VHL, VMAC, VSIG10L, WASH2P, WBP11, WBP4, WDR1, WDR73, WDR83, WRAP53, WWC2, YBX1, YOD1, YRDC, YY1, ZAP70,
ZBED3, ZBTB25, ZC4H2, ZFAND1, ZFAND2B, ZFP36, ZFP36L2, ZFP64, ZFP91, ZFYVE19, ZMAT2, ZNF184, ZNF195, ZNF207, ZNF250, ZNF28, ZNF286B, ZNF296, ZNF319, ZNF384, ZNF408, ZNF410, ZNF511, ZNF512B, ZNF524,
ZNF600, ZNF646, ZNF653, ZNF738, ZNF8, ZNF830, ZNHIT2, ZNRF1, ZPR1, ZSCAN25, ZSCAN26, ZXDC

Gene set: JURKAT HAEMATOPOIETIC AND LYMPHOID TISSUE TenPx39
